# rna polymerase ii core promoter proximal region sequence-specific dna binding transcription factor activity

Organism: Homo sapiens
Source: Harmonizome dataset GO Molecular Function Annotations
Set type: molecular function
Association: gene-molecular function associations from curated gene annotations
Measurement: association by literature curation

Interacting selectively and non-covalently with a sequence of DNA that is in cis with and relatively close to a core promoter for RNA polymerase II (RNAP II) in order to modulate transcription by RNAP II. (Gene Ontology, GO_0000982)

Genes (268):
AEBP2, AKNA, AR, ARID3B, ASCL1, ASCL2, ATF2, ATF3, ATF4, ATOH1, BACH1, BARHL1, BARHL2, BATF3, BCL11A, BCL11B, BHLHE40, BHLHE41, BMAL1, BMAL2, BTG2, CARF, CC2D1A, CC2D1B, CDX4,
CEBPA, CEBPB, CEBPD, CEBPE, CEBPG, CEBPZ, CLOCK, CREB1, CREB3, CREB3L1, CREB3L2, CREB5, CREBBP, CRX, CTCF, CTCFL, DACH1, DBP, DDIT3, DDN, DLX3, DLX4, DLX5, E2F4, E2F8,
EGR1, EGR2, EHF, ELF1, ELF3, ELF4, ELK1, ELK3, EN1, EPAS1, ESR1, ESRRA, ETS2, ETV1, ETV2, ETV4, ETV6, FLI1, FOXA1, FOXC2, FOXD1, FOXI1, FOXJ2, FOXK2, FOXO1,
FOXP2, FOXP4, FUBP3, GABPA, GATA1, GATA2, GATA3, GCFC2, GCM1, GFI1, GLI3, GLIS2, GLIS3, GRHL1, GSX1, GZF1, HAND1, HAND2, HES1, HES5, HEYL, HHEX, HIF1A, HMGA2, HNF1A,
HNF4A, HNRNPK, HOXA10, HOXA5, HOXA7, HOXC11, HOXC13, HSF1, IFI16, INSM1, IRF1, IRF4, IRF7, JUN, KLF15, KLF4, KLF5, LEF1, MEF2A, MEF2C, MEIS1, MEIS2, MEIS3, MEOX1, MEOX2,
MESP1, MITF, MIXL1, MKX, MSX1, MSX2, MTF1, MXD1, MYB, MYBL1, MYBL2, MYC, MYOCD, MYOG, MYPOP, MZF1, NACC2, NEUROD1, NEUROD6, NEUROG3, NFAT5, NFATC2, NFATC3, NFATC4, NFE2L3,
NFIA, NFIB, NFIC, NFIL3, NFKB2, NFX1, NFXL1, NKX2-5, NKX2-8, NKX3-2, NKX6-1, NOBOX, NPAS4, NR1D1, NR1H2, NR1H4, NR2E1, NR3C1, NR4A3, NR5A2, NR6A1, NRF1, NRL, ONECUT1, ONECUT2,
ONECUT3, OTX1, OTX2, OVOL1, PAX2, PAX5, PAX6, PAXBP1, PBX1, PGR, PHOX2B, PITX1, PITX2, PITX3, PLAG1, PLAGL2, PLSCR1, POU1F1, POU2F1, POU2F3, POU4F1, POU4F2, POU4F3, PPARA, PRDM1,
PRDM5, PTF1A, RAX, RBPJ, RBPJL, RCOR1, RELA, REST, RFX4, RUNX2, SCRT2, SIX1, SKIL, SMAD1, SMAD2, SMAD4, SNAI1, SNAI2, SOX11, SOX12, SOX18, SOX2, SOX4, SOX9, SP1,
SP3, SPI1, SREBF2, SRF, STK16, TBX2, TBX3, TCF12, TCF21, TCF3, TCF4, TFAM, TFAP2A, TFAP2B, TFAP2C, TFAP4, TGIF1, TP53, TP63, TP73, TXK, WT1, YBX1, YLPM1, YY1,
ZBTB20, ZFAT, ZFP90, ZFPM1, ZFPM2, ZGPAT, ZIC3, ZKSCAN3, ZNF148, ZNF217, ZNF219, ZNF281, ZNF292, ZNF536, ZNF639, ZNF746, ZNF750, ZSCAN21

Link: http://amigo.geneontology.org/amigo/term/GO:0000982
